Organism: Homo sapiens
Source: Harmonizome dataset GO Molecular Function Annotations 2025
Set type: molecular function
Association: gene-molecular function associations from curated gene annotations
Measurement: association by literature curation

Genes (10):
ATP5MC1, CYBB, HVCN1, NOX5, OTOP1, OTOP2, OTOP3, SLC4A11, STING1, TMEM175

Set: proton channel activity
Link: http://amigo.geneontology.org/amigo/term/GO:0015252
